# thioredoxin-disulfide reductase complex

Organism: Escherichia coli K-12
Source: Gene Ontology annotations
Aspect: cellular component
Evidence codes: IPI physical interaction

A protein complex which is capable of thioredoxin-disulfide reductase activity.

Genes annotated directly (1):
- trxB (thioredoxin reductase): part of, IPI PMID:2067578

Identifier: GO:1902515
Parent terms: is a oxidoreductase complex
